Organism: Homo sapiens
Source: miEAA, NPInter mature

microRNAs (19):
- hsa-miR-10b-3p
- hsa-miR-1200
- hsa-miR-1226-3p
- hsa-miR-186-3p
- hsa-miR-192-3p
- hsa-miR-299-3p
- hsa-miR-3125
- hsa-miR-3142
- hsa-miR-324-3p
- hsa-miR-373-3p
- hsa-miR-4265
- hsa-miR-4296
- hsa-miR-4322
- hsa-miR-4324
- hsa-miR-518e-3p
- hsa-miR-520b-3p
- hsa-miR-520c-3p
- hsa-miR-520d-3p
- hsa-miR-520e-3p

microRNA set: SNORA67
